# mitochondrial trifunctional protein deficiency 1

Organism: Drosophila melanogaster
Source: Alliance of Genome Resources disease annotations
Evidence codes: IEA electronic annotation

A mitochondrial trifunctional protein deficiency that has material basis in homozygous or compound heterozygous mutation in the HADHA gene, the alpha subunit of the mitochondrial trifunctional protein, on chromosome 2p23.3.The mutation affects enzyme activity due to a deficiency in all three catalytic activities of the mitochondrial trifunctional protein.

Associated genes (1):
- Mtpalpha (Mitochondrial trifunctional protein alpha subunit): implicated via orthology, IEA based on HADHA (Hsa)

Identifier: DOID:0070619
Synonyms: MTPD1; trifunctional protein deficiency, type 1
Parent terms: is a mitochondrial trifunctional protein deficiency
